# Cataract congenital with microphthalmia

Organism: Homo sapiens
Source: Enrichr library Rare Diseases GeneRIF Gene Lists
Set type: genes associated with a disease
Resource: https://www.ncbi.nlm.nih.gov/gene/about-generif

Genes (16):
- ZEB2 (zinc finger E-box binding homeobox 2)
- TFAP2A (transcription factor AP-2 alpha)
- RAB3GAP2 (RAB3 GTPase activating non-catalytic protein subunit 2)
- BCOR (BCL6 corepressor)
- PAX6 (paired box 6)
- PITX3 (paired like homeodomain 3)
- DMBX1 (diencephalon/mesencephalon homeobox 1)
- POMT2 (protein O-mannosyltransferase 2)
- FOXE3 (forkhead box E3)
- LOC102724652 (crystallin alpha A2)
- TMEM114 (transmembrane protein 114)
- BCL6 (BCL6 transcription repressor)
- NHS (NHS actin remodeling regulator)
- RAB3GAP1 (RAB3 GTPase activating protein catalytic subunit 1)
- GJA8 (gap junction protein alpha 8)
- PXDN (peroxidasin)
